Phenotype: microphthalmia
Species: Rattus norvegicus
Database: Rat Genome Database, Mammalian Phenotype annotations
Description: reduced average size of one or both eyes; generally refers to a congenital defect
Identifier: MP:0001297
Synonyms: decreased eye size; microphthalmos; small eyes
Parent terms: is a abnormal eye size

Genes whose perturbation gives this phenotype (2):
- Gja8 (gap junction protein, alpha 8): PMID:18470322
- Pax6 (paired box 6): PMID:21203536
